GNG4 (Homo sapiens): relations recorded in curated interaction databases

GNG4 interacts with BCAP31 (IntAct/BioGRID) [PMID 30021884]; CD81 (BioGRID) [PMID 30024968]; DHRS3 (BioGRID) [PMID 33961781]; FHL2 (IntAct/BioGRID) [PMID 32296183]; GNA11 (IntAct/BioGRID) [PMID 28514442]; GNA13 (IntAct/BioGRID) [PMID 28514442, 33961781]; GNAI1 (IntAct/BioGRID) [PMID 26186194, 28514442, 33961781]; GNAI2 (IntAct/BioGRID) [PMID 26186194, 28514442, 33961781]; GNAI3 (IntAct/BioGRID) [PMID 26186194, 28514442, 33961781]; GNAQ (IntAct/BioGRID) [PMID 28514442, 33961781]; GNAS (IntAct/BioGRID) [PMID 26186194, 28514442, 33961781]; GNB1 (IntAct/BioGRID/HPRD) [PMID 7665596, 8636150, 12486123, 12782285, 19168127, 28514442]; GNB2 (BioGRID/HPRD) [PMID 7665596, 8636150, 12486123, 19168127, 19376773]; GNB3 (BioGRID/HPRD) [PMID 8636150, 12486123, 19168127]; GNB4 (IntAct/BioGRID/HPRD) [PMID 8636150, 12486123, 12782285, 28514442, 33961781]; GNB5 (BioGRID/HPRD) [PMID 8636150]; GNG10 (HPRD) [PMID 12486123]; GNG11 (HPRD) [PMID 12486123]; GNG12 (HPRD) [PMID 12486123]; GNG13 (HPRD) [PMID 12486123]; GNG2 (HPRD) [PMID 12486123]; GNG3 (HPRD) [PMID 12486123]; GNG5 (HPRD) [PMID 12486123]; GNG8 (HPRD) [PMID 12486123]; GNGT1 (HPRD) [PMID 12486123].
GNG4 interacts with GNGT2 (HPRD) [PMID 12486123]; HNRNPL (BioGRID) [PMID 28611215]; KCTD17 (BioGRID) [PMID 33961781]; MOSPD2 (IntAct/BioGRID) [PMID 28514442, 33961781]; NME2 (HPRD) [PMID 12486123]; PDCL (IntAct/BioGRID) [PMID 28514442, 33961781]; RAF1 (BioGRID/HPRD) [PMID 7782277]; TFIP11 (IntAct/BioGRID) [PMID 25416956, 31515488]; TUBA1B (HPRD) [PMID 12486123]; USHBP1 (IntAct/BioGRID) [PMID 25416956].
GNG4 is in a complex with GNAI1 (CORUM) [PMID 25733868]; GNAS (CORUM) [PMID 25733868]; GNB1 (CORUM) [PMID 25733868]; GNB2 (CORUM) [PMID 25733868]; GNB3 (CORUM) [PMID 25733868]; GNB4 (CORUM) [PMID 25733868]; GNB5 (CORUM) [PMID 25733868].